fungal-type cell wall
Candida dubliniensis CD36, Gene Ontology annotations

A rigid yet dynamic structure surrounding the plasma membrane that affords protection from stresses and contributes to cell morphogenesis, consisting of extensively cross-linked glycoproteins and carbohydrates. The glycoproteins may be modified with N- or O-linked carbohydrates, or glycosylphosphatidylinositol (GPI) anchors; the polysaccharides are primarily branched glucans, including beta-linked and alpha-linked glucans, and may also include chitin and other carbohydrate polymers, but not cellulose or pectin. Enzymes involved in cell wall biosynthesis are also found in the cell wall. Note that some forms of fungi develop a capsule outside of the cell wall under certain circumstances; this is considered a separate structure.

Identifier: GO:0009277
Parent terms: is a cell wall
Child terms with annotated genes: ascospore wall (2)
Aspect: cellular component
Evidence codes: IDA direct assay

Genes annotated directly (3):
- CSH1 (aldo/keto reductase): located in, IDA PMID:15170242
- CSP1 (Csp1p): located in, IDA PMID:23613980
- CSP2 (Csp2p): located in, IDA PMID:23613980

Further genes annotated to more specific terms (2):
- CD36_12330 (uncharacterized protein)
- ROM2 (Rho family guanine nucleotide exchange factor)
